GO term: positive regulation of receptor recycling
Species: Sus scrofa
Database: Gene Ontology annotations
Description: Any process that activates or increases the frequency, rate or extent of receptor recycling.
Identifier: GO:0001921
Synonyms: up regulation of receptor recycling; up-regulation of receptor recycling; upregulation of receptor recycling
Parent terms: is a regulation of receptor recycling; is a positive regulation of macromolecule metabolic process; is a positive regulation of signaling
Regulates: positively regulates receptor recycling
Aspect: biological process
Evidence codes: IEA electronic annotation; ISS sequence or structural similarity

Genes annotated directly (1):
- POPDC1 (popeye domain cAMP effector 1): involved in, ISS; IEA

Genes annotated directly: involved in, IEA (6):
ECE1, INPP5F, PSEN1, RAMP3, SCRIB, SNCA
